Relations of Homo sapiens C1orf141 in curated interaction databases, through Pathway Commons

C1orf141 interacts with PRKN (BioGRID) [PMID 35509820].